# cellular response to DNA damage stimulus

Organism: Homo sapiens
Source: miEAA, miRPathDB GO Biological process mature

microRNAs (75):
hsa-miR-15b-5p hsa-miR-708-5p hsa-let-7c-5p hsa-miR-128-3p hsa-miR-146a-5p hsa-miR-223-3p hsa-miR-215-5p hsa-miR-26a-5p hsa-miR-497-5p hsa-miR-30c-5p hsa-miR-17-5p hsa-miR-34c-5p hsa-miR-505-3p hsa-miR-361-5p hsa-miR-6797-3p hsa-miR-20a-5p hsa-miR-519d-3p hsa-miR-106a-5p hsa-miR-196b-5p hsa-miR-125b-5p hsa-miR-1207-5p hsa-miR-30b-5p hsa-let-7c-3p hsa-miR-615-3p hsa-miR-149-5p
hsa-miR-486-3p hsa-miR-29b-3p hsa-miR-135a-5p hsa-miR-499a-5p hsa-miR-1246 hsa-miR-24-3p hsa-miR-96-5p hsa-miR-193a-3p hsa-miR-155-5p hsa-miR-193b-3p hsa-miR-100-5p hsa-miR-92a-3p hsa-miR-186-5p hsa-miR-4763-3p hsa-miR-184 hsa-miR-30a-5p hsa-miR-6076 hsa-miR-34a-5p hsa-miR-16-1-3p hsa-miR-138-5p hsa-miR-484 hsa-miR-935 hsa-miR-126-3p hsa-miR-548at-5p hsa-miR-182-5p
hsa-miR-449a hsa-miR-148a-3p hsa-miR-27a-3p hsa-miR-208a-3p hsa-let-7g-3p hsa-miR-221-3p hsa-let-7b-5p hsa-miR-451a hsa-miR-18a-5p hsa-miR-218-5p hsa-miR-29a-3p hsa-miR-16-5p hsa-miR-133a-5p hsa-miR-27a-5p hsa-miR-21-5p hsa-miR-20b-5p hsa-miR-15a-5p hsa-miR-31-5p hsa-miR-19a-3p hsa-miR-192-5p hsa-miR-208b-3p hsa-miR-183-5p hsa-miR-93-5p hsa-miR-106b-5p hsa-miR-125a-5p
